GO term: endoplasmic reticulum quality control compartment
Species: Drosophila melanogaster
Database: Gene Ontology annotations
Description: A subcompartment of the endoplasmic reticulum in which proteins with improper or incorrect folding accumulate. Enzymes in this compartment direct proteins with major folding problems to translocation to the cytosol and degradation, and proteins with minor folding problems to the ER, to interact with chaperon proteins.
Identifier: GO:0044322
Synonyms: ER quality control compartment; ERQC
Parent terms: is a cellular anatomical structure; part of endoplasmic reticulum
Aspect: cellular component
Evidence codes: IBA biological aspect of ancestor; IEA electronic annotation

Genes annotated directly (3):
- Edem1 (ER degradation enhancer, mannosidase alpha-like 1): located in, IEA
- Edem2 (ER degradation enhancer, mannosidase alpha-like 2): located in, IEA
- sip3 (septin interacting protein 3): is active in, IBA
